Organism: Homo sapiens
Source: ChEA3 tissue library, hematopoietic
Content: genes co-expressed with the factor in samples of this tissue

Co-expressed genes (300):
RP4-724P12.1, MTND5P31, FKBP5, SLC31A2, BIN3, CAMSAP1, MTND1P22, MEF2C, ZNHIT2, OR1E3, OR51L1, CHCHD4P4, VPS35, RP11-498M14.2, SMG6, RPSAP59, RP11-59O2.1, CCT6A2P, DENND1C, RPSAP2, PHB1P8, ABHD17AP4, TPP1, OR10G3, PARVG,
CFL1P6, RP11-74M13.5, RPL7AP71, RPSAP27, SFTA2, RPS20P23, RP11-369J21.11, RP11-528M18.3, RP11-1315F8.2, GS1-383H3.6, RP11-38O14.5, MEMO1P5, AC010141.4, MTND3P20, HNRNPA1P56, RP11-1281K21.2, CH507-152C13.3, CTC-344H19.6, RP4-743O11.1, RP11-77B22.1, MTND1P18, TCIRG1, DCST2, IL10RB, RPL14P3,
CNPY3, STXBP2, UNC93B1, SAMHD1, ARPC1B, RBMX2P5, PLXNB2, ITGB2, TRIM6-TRIM34, VSIR, ROGDI, ARAP1, DBNL, RPS8P6, OR51A7, CARD9, RUMY4, RP11-372K20.1, MYO1G, SLC25A6P1, CUL3, BDP1P, CYBA, UQCRFS1, MTND4P5,
CTSZ, ELL, CHORDC2P, BOD1L2, CORO1A, MAPK6P2, OR2AH1P, ARHGAP45, SPI1, GRN, CTC-490E21.12, DAZAP2, CSK, STAT6, S100A4, SIRPA, SOCS5P3, TRMT112P6, KRTAP13-3, OR4F15, RPL29P32, TMED10, MAN2B1, CEBPD, CSF1R,
CFP, RP11-527L4.9, PDF, IFRD2, MYPOP, KCNAB2, GMIP, GPX1, PLCB2, TRIM53CP, SH3BP1, ARRB2, HLA-C, TRADD, PSAP, GAA, HLA-A, AC006116.27, WAS, FGR, OR7H1P, ARHGAP4, RP11-574F21.3, SLC25A5P4, NPEPL1,
LGALS9, GNAI2, HCLS1, HCK, FES, ARHGEF1, ALG1L12P, ARHGEF10L, RNASET2, SELPLG, TNFRSF1B, STK10, S100A5, MYO1F, HLA-B, EFHD2, FBP1, TWF2, ICAM3, IMPDH1, CHRNE, PNPLA6, COTL1, CORO1B, MRPL9P1,
RPS6KA4, RNH1, OGFR, ABRAXAS2, LIMD2, PARP10, MS4A14, MS4A6A, RAC2, SLC38A10, STAC3, CTB-167G5.3, CALCOCO1, SLC25A52, DGKZ, MYO9B, NR2C2AP, DOCK2, GSDMD, RBM43P1, ZBTB7B, PPP1R9B, OS9, DOK2, PRAM1,
SLC15A3, IL10RA, CBX4, OSCAR, RP11-1217F2.9, ARHGAP30, CLCN7, BAK1, GPBAR1, CTSS, RNF166, CST3, LRRC25, RGS19, HK3, TYK2, LYZ, HDAC10, PREX1, FLII, CAPNS1, APOBR, NPY2R, SIRPB2, MTCO1P47,
SLC7A6OS, EHBP1L1, HLA-DRB1, DENND1A, AIFM3, SUN2, PITPNM1, CD68, AIF1, TYMP, RIN3, ZYX, ATG16L2, QRFP, PPIAP32, EMILIN2, ITPK1, GTF2H2, TMSB10, TAS1R1, DPP7, INTS5, RP11-18B16.1, GRINA, FGL2,
ACADVL, SLC75A1, MGAT1, GUSBP10, TSPAN32, APH1A, LILRA1, GRK2, RP5-966M1.6, CTC-523E23.10, RP11-30P21.2, RGS14, FCGR1A, FAU, LRCH4, CCDC88B, ADPRH, ARRDC1, CRNN, FCMR, SERPINA1, TMEM102, PPIAP28, RGS2, RP11-315O8.1,
PLD4, PRAMEF6, ANAPC2, VN1R21P, LSP1, RP11-211N8.6, CAPRIN1, LILRB2, IL2, INPPL1, PKN1, PTPN6, ATP6AP1, LIN28AP1, FAM78A, FLNA, GPR45, THEMIS2, KIFC2, TAF1C, RASAL3, MMP26, HLA-E, MS4A7, SASH3,
MPEG1, ZMIZ2, CSTA, GM2A, HLA-DPA1, TBC1D9B, ITGAX, CFL1, NCF2, ITGAL, RHOT2, FMNL1, ZDHHC4, PCBP1, MFSD1, TSPO, ZNF185, FCGR2C, FBP2, TBXAS1, TMSB4X, PGD, TKT, TLR2, ZFP36

Transcription factor: IRF5 (interferon regulatory factor 5)
